Disease: autosomal dominant nonsyndromic deafness 66
Species: Danio rerio
Database: Alliance of Genome Resources disease annotations
Description: An autosomal dominant nonsyndromic deafness that has material basis in mutation in the CD164 gene on chromosome 6q21.
Identifier: DOID:0110587
Synonyms: autosomal dominant deafness 66; autosomal dominant nonsyndromic hearing loss 66; CD164-RELATED CONDITION; DFNA66
Parent terms: is a autosomal dominant nonsyndromic deafness
Evidence codes: IEA electronic annotation

Associated genes (1):
- cd164 (CD164 molecule, sialomucin): implicated via orthology, IEA based on CD164 (Hsa)
